# Spred3

Organism: Mus musculus
Source: miEAA, miRTarBase mature

microRNAs (5):
- mmu-miR-7b-5p
- mmu-miR-9-5p
- mmu-miR-26a-5p
- mmu-miR-149-5p
- mmu-miR-425-5p
